GO term: 5'-3' exonuclease activity
Species: Candida albicans SC5314
Database: Gene Ontology annotations
Description: Catalysis of the hydrolysis of ester linkages within nucleic acids by removing nucleotide residues from the 5' end.
Identifier: GO:0008409
Parent terms: is a exonuclease activity
Child terms with annotated genes: 5'-3' RNA exonuclease activity (3); 5'-3' DNA exonuclease activity (5)
Aspect: molecular function
Evidence codes: IBA biological aspect of ancestor

Genes annotated directly (2):
- CAALFM_CR04560CA (multifunctional nuclease): enables, IBA
- CAALFM_CR05010WA (crossover junction endodeoxyribonuclease): enables, IBA

Further genes annotated to more specific terms (7):
KEM1, PSO2, DEM1, EXO1, CAALFM_C206230WA, RAT1, CAALFM_C102390WA
